# OSR1 (odd-skipped related transcription factor 1)

Organism: Homo sapiens
Source: ChEA3 tissue library, hematopoietic
Content: genes co-expressed with the factor in samples of this tissue

Co-expressed genes (300):
LOXL4, LTBP2, CCN4, SLC1A1, CCDC80, SERPINE2, HSPB6, CD248, COL1A2, FBN1, COL3A1, MOXD1, COXFA4L2, ISLR, ARID3C, ABI3BP, WNT5B, CEMIP, SEMA3C, FN1, ITGBL1, MRGPRF, TBX15, NBL1, CAV1,
CIMAP2, PCOLCE2, HOXC10, THY1, ADAMTSL1, PLAT, GNG12, SYT7, VEGFC, PRG4, SGCD, SERPINE1, PCDHGA12, LOXL2, SCARA3, FKBP10, ERC2, MEDAG, NTN4, RPS6KA2, TMEM171, VASN, FSTL1, COL1A1, PAMR1,
NXPH4, KRTAP2-3, GPC1, CLMP, IGFBP3, PCDHGC5, BDKRB2, IGFBP6, FNDC4, CAVIN1, SPOCK1, ITGB5, MXRA5, EFEMP1, HSPB7, COL5A1, LRRC15, RIPK4, MRC2, ADAMTS1, FAP, PLOD2, B3GNT9, COL6A1, LOX,
WWTR1, SFRP4, CXCL6, RGMB, COPZ2, RPL31P47, LAMC1, RCN3, OSMR, PDGFRA, LTBP1, CRLF1, KCNMA1, AC009237.17, AC009238.7, HEG1, PCDHGA4, KCNK2, SCUBE3, MYOF, BGN, NT5E, LOXL1, HTRA1, KRT33B,
CCN1, ERRFI1, DDR2, COL5A2, LHFPL6, GAS6, LPAR1, RP11-506B6.5, CLIC4, AHNAK2, MXRA8, AMOTL2, CDH11, MED28P2, LRP1, GPX8, PTGFR, SPARC, RBPJP5, ADORA1, EFEMP2, NIBAN2, MFAP5, ZNF823, CERCAM,
PEX12P1, MEOX2, PRSS23, TRAM2, TMEM47, MFGE8, SSC5D, CLDN11, ADAMTS5, ADAM12, CHPF, COL16A1, SERPINH1, ADAMTS12, LAMA2, EHD2, P3H3, CDH13, PLPP3, PLAU, PCOLCE, GLIS2, RP11-203I16.7, COMP, PLOD1,
CA12, RP11-834C11.12, DCBLD2, XG, PDGFRB, RP11-453E17.4, GREM1, FST, SPATA18, CD151, TGFBI, PRRX1, TWIST2, CRHBP, EXT1, LAMB2, RP11-307P22.1, C1S, TIMP1, PARVA, PAPPA2, COL12A1, TPM2, NTM, PCDH18,
NME2P1, KIRREL1, CRABP2, GPR39, LURAP1L, TIMP2, TIMP3, HRCT1, RAPH1, MYO1B, LAMA4, AP000322.53, CH507-396I9.3, TNXB, IFNWP19, PCYOX1, GALNT5, PCDHGB5, OR9H1, STC2, EPS8, CCN2, MXRA7, FKTN, AC008522.1,
GLT8D2, GDAP2, THBS2, TMEM67, DPT, ARMCX2, KRT34, MMP2, ITGB1, RPS23P3, FOXD1, EPB41L1, SH3PXD2B, PPP1R3C, CCKAR, HSPG2, NFASC, LUM, IRX2-DT, TMEM119, DIXDC1, ALDH1L2, RND3, ITGA11, SIX2,
LMO7, RBPJP7, ASPH, CH17-385C13.2, GFPT2, FBXL7, FLNC, COL6A2, RP11-231C18.3, CTD-2132N18.3, RFLNA, ZCCHC24, TNC, ANGPTL4, MEIS3P1, MMP14, ANPEP, SEPTIN10, RBP4, HMCN1, CTC-260E6.9, TBX18, MAST4, CD276, CNTNAP1,
HAS3, PLXNA1, ADAMTS7, SEMA7A, H1-9P, C1R, SNX7, GNA11, CEP170B, ITGAV, TNS2, POSTN, HSPB8, EQTN, COL6A3, IL1R1, GOLT1B, NLGN2, NEUROG2, RP3-366N23.4, TGFBR2, CDC42BPB, CALU, PPIC, RHOC,
ADAM9, IQCJ-SCHIP1, PPL, ANGPTL2, RPSAP29, AP002884.2, CMKLR2, SCML1, PAPSS2, SLIT2, WNT5A, CRACDL, GHRH, SYDE1, CRIM1, ZBTB47, KRT18P16, ARNT2, FAT1, ITGA7, IL13RA2, SIX1, WLS, CCND1, KRTAP1-5
